microRNA set: GO0051048 negative regulation of secretion
Species: Mus musculus
Database: miEAA, miRWalk GO mature

microRNAs (2):
mmu-miR-301b-3p, mmu-miR-19b-3p
